Organism: Homo sapiens
Source: Rat Genome Database disease ontology annotations
Further genes annotated only to more specific terms: 11458
Evidence codes: EXP inferred from experiment

Genes annotated directly (1):
- CGA (glycoprotein hormones, alpha polypeptide): EXP from CTD PMID:20146381

Disease: uterine disease
A female reproductive system disease that is located in the uterus.
Identifier: DOID:345
Synonyms: uterine diseases
Parent terms: is a female reproductive system disease
Child terms with annotated genes: McKusick-Kaufman syndrome (1); endometritis (6); endometrial disease (8480); adhesions of uterus (2); cervix disease (6518); endometriosis of uterus (4); placenta disease (205); Uterine Neoplasms (11406); Uterine Prolapse (2); Progesterone Resistance (1); Uterine Hemorrhage (13)
